Organism: Homo sapiens
Source: Enrichr library DepMap WG CRISPR Screens Broad CellLines 2019
Set type: genes whose CRISPR knockout reduces the fitness of a cancer cell line
Resource: https://depmap.org/

Genes (324):
ABCG1, ACD, ACOT12, ACOX1, ACSL3, ACTG1, ADSS2, AKR7A3, ALX3, AMD1, ANKRD11, APC, ARF1, ARHGAP11B, ARHGEF7, ASB6, ASF1B, ATP2B1, ATP5F1A, ATP5MG, ATP5PB, ATP5PF, ATP5PO, ATP6V0D1, AVP,
BBLN, BET1, BICDL2, BOLA2, BPTF, BRAT1, BRD8, BRPF1, BTF3, C9orf50, CAD, CAND1, CARS2, CBFB, CCDC137, CCDC144NL, CCDC78, CDC25B, CDH1, CEBPB, CHLSN, CHRND, CHRNG, CHST8, CIMIP2A,
CIT, CMIP, COA5, COA6, CORO6, COX10, COX11, COX18, COX19, COX4I1, COX6A1, COX6B1, CREBBP, CSH2, CTDNEP1, CTNNA1, CWF19L1, CYFIP1, DARS2, DDN, DDX17, DDX19B, DDX28, DHX29, DHX38,
DLST, DMRTA2, DNAJB6, DPH7, DPPA2, DPPA5, E2F1, E2F3, EAF1, EDEM2, EFR3A, EGFR, EGLN1, EIF3J, EPC2, ERCC4, ERMP1, ESPN, FADD, FANCM, FBXO28, FBXO7, FDX1, FECH, FGFR1OP2,
FLII, FOSL1, FOXK1, FOXL2, FOXRED1, GADD45GIP1, GFPT1, GGT1, GOLGA6L6, GOLGA8N, GPI, GPR61, GRHL2, GRK2, GTF2H2, H1-4, H2BC18, HEXIM1, HK2, HMBS, HNRNPF, HSD17B4, IBA57, IDH3A, INO80B,
INTS12, IQCC, IRX3, JUNB, KCTD10, KEAP1, KLHDC8A, KMT5A, KRT17, LEO1, LIAS, LIG3, LIN52, LIN54, LLPH, LSM10, LTB4R2, LTBP3, LUC7L2, MAFF, MCRS1, MEAF6, MED23, MED24, MED31,
MEN1, MFN1, MGAT1, MRM2, MRPL22, MRPL37, MRPL44, MRPL46, MRPL47, MRPL48, MRPL51, MRPL58, MRPS18C, MRPS28, MSRB1, MTERF4, MTG1, NARS2, NCOA4, NDUFA10, NDUFA13, NDUFA5, NDUFA9, NDUFAF1, NDUFAF7,
NDUFB2, NDUFB3, NDUFB5, NDUFB7, NDUFB9, NDUFC2, NDUFS1, NDUFS7, NDUFS8, NDUFV1, NDUFV2, NEMF, NFATC2IP, NFKB2, NGDN, NGRN, NPIPA5, NSRP1, NSUN4, OGDH, OPA1, OR1E2, OR4N2, OTX1, PABIR1,
PAGR1, PAICS, PAK2, PALB2, PAXIP1, PCSK9, PDK2, PDS5A, PDZK1IP1, PEF1, PEX1, PEX10, PEX14, PEX26, PEX5, PEX6, PGP, PIGH, PITRM1, POLQ, PPME1, PPP1R14B, PRODH, PRP4K, PRPF39,
PRUNE1, PSAT1, PSME2, PSMF1, PTCD1, PTTG1, PYURF, RAB10, RAB11A, RAC3, RANBP1, RASL10A, RBM12B, RBM18, RBM4, RBX1, RELA, RFC1, RFK, RHEB, RHPN1, RPIA, RPL13A, RPL22L1, RPRD2,
RPUSD3, RPUSD4, RRAGC, SCAF8, SCO1, SDHAF1, SENP1, SGPP1, SIGLEC1, SLBP, SLC2A1, SLC39A1, SLC39A10, SLC3A2, SLC4A7, SLX1A, SLX9, SMARCA4, SMARCA5, SNRPB2, SOCS3, SOX10, SOX9, SP2, SPTSSA,
SREBF1, SREK1, SSB, STAMBP, STK11, STX4, SUPT20H, SYNPO2L, TADA1, TADA2B, TAF12, TAF6L, TBC1D28, TDP2, TEFM, TFB1M, THUMPD1, TIPRL, TMCO6, TMED10, TMEM235, TMEM82, TNFAIP3, TRIM49C, TRIM9,
TRIT1, TRMT10C, TRNAU1AP, TRNP1, TVP23C, UBE2K, UCHL5, UCN, UMPS, UQCC1, UQCC2, VCPIP1, VPS72, WAPL, WHAMM, WRN, XPOT, XRCC1, YBEY, YTHDF2, ZDHHC7, ZFP36L1, ZNF658, ZZZ3

Gene list: NUGC-3
